# TOLFENAMIC ACID

Organism: Homo sapiens
Source: Harmonizome dataset DGIdb Drug Targets 2026
Set type: drug
Association: protein-drug associations by data aggregation and curation
Measurement: association by data aggregation

Genes (10):
ATG4B, AKR1C3, PLA2G1B, HIF1A, HPGD, CYP2C9, VDR, CYP1A2, NFE2L2, EHMT2

Link: https://dgidb.org/results?searchType=drug&searchTerms=TOLFENAMIC ACID
